Set: GCD11
Species: Saccharomyces cerevisiae
Database: YeastEnrichr library PPI Hubs BioGRID 2018
Set type: interaction partners of the named gene

Genes (92):
RPL36A, YJU2, RPN11, HHT2, GIS2, TOM1, ESA1, PRT1, HHF1, PDE2, RPL11B, RPS11A, MRP4, RPT5, DSN1, TIF34, HSP104, CRM1, DMA1, RPA135, RPL8B, UBP10, TIF35, GCD11, SPC24,
TMA108, SUI2, RCK1, RPL12A, UBP3, RFA2, RPG1, RPC40, IRC20, TPK1, TIF5, ATG12, VAM6, BFR1, HHF2, SBP1, RPN1, SCP160, RPS22B, SCH9, LSM5, ESP1, LOS1, GCD1, GCD7,
SGF29, HYP2, GCD6, PKH1, SPAP27G11.03, FUN12, UBC, TEM1, SAM50, RPN10, FIN1, PUF2, SUI3, GCN5, ESF2, TAF5, GCN3, HHT1, NIP1, SSB2, SAT4, BRE5, STE4, STH1, HOG1,
GCD2, CMR1, RPS0A, BZW2, RVB1, DHH1, FMP48, LSM2, TAF9, CDC123, TMA46, SGF73, RPL16A, RAD59, RPS1B, MMS22, GLC7
